microRNA set: chr8 12719132 12727299
Species: Homo sapiens
Database: miEAA, miRBase Cluster precursor

microRNAs (3):
hsa-mir-3926-2, hsa-mir-5692a-2, hsa-mir-3926-1
